Transcription factor: ZNF469 (zinc finger protein 469)
Species: Homo sapiens
Database: ChEA3 tissue library, ovary
Content: genes co-expressed with the factor in samples of this tissue

Co-expressed genes (300):
SNED1, COL16A1, SPON2, AEBP1, POLR2A, HNRNPMP1, PDGFRB, CUL7, LRP1, ADAMTS12, ADAMTS2, GPR162, TNS2, ADAM33, RP11-384K6.6, XAB2, RP11-20I23.1, DCHS1, B4GALT7, ADAMTS14, ADGRA2, TSPAN9, ADAMTS7, ANGPTL2, PLXNA2,
COL5A3, DOK6, IFT140, MN1, MEGF8, LIMS2, RP11-390P2.2, VWF, SLC25A39P1, ADAMTS10, TNRC18, IFT43, HDAC5, EFEMP2, LRRC56, CASTOR2, ACACB, RCN3, ABCA2, ALKBH4, MEGF6, INSR, KIF26B, TMEM119, RBPMSLP,
PLXNB1, ZC3H7B, RP11-622A1.1, OBSCN, OR51A10P, RP11-12A20.6, CNP, RPTOR, NOTCH4, WDR24, GRIK5, RP11-1267H10.3, GLIS2, NOTCH3, TIMM29, PLXND1, CUL9, TSC2, SNX19P3, ELN, LRP5L, ARVCF, LRRTM4, USP17L23, CROCC,
MXRA8, DIP2C, CILP2, UNKL, MECP2, DEAF1, MTERF4, DNAJC5, PHLDB1, EVC, PALD1, KDM4B, MOV10, THBS2, CTD-2583A14.10, MYBPH, GAS1, DNASE1, KCNH3, ZNF618, PRSS53, PGAP6, SLC9A3P3, HHIPL1, LRP5,
RP11-345K9.3, FUZ, ARHGEF10L, ASPNAT, KCTD13, GPN3P1, KRT17P1, TRABD2B, PMPCAP1, MXD4, TBC1D16, RP11-1006G14.3, OR13K1P, ROGDI, RP11-72K17.1, VASH1, LEMD2, TANGO2, PNMA8B, SLC35C1, RP11-434C1.4, PCNX3, CSPG4P11, CD248, METTL3,
SLC13A4, LRP4, MOB3C, OR4A12P, STK11, TRAV3, CLCP1, TSPAN14, NPEPL1, WASH6P, CTC-459F4.7, DOCK6, CYP2D7, COL6A1, THY1, ZNF384, RP3-407E4.2, PRPF40B, ARMC5, RP11-172C16.4, COMP, FNDC1, ZNF710, GASK1A, NOL4L,
MYO9B, FOXO3B, PCDHGA8, TMC5, COL6A2, OR2R1P, KMT2D, C10orf62, LLGL1, MAGED4, PODNL1, RARA, RP11-162G10.1, COL15A1, PYCARD, ALG1L10P, JAG2, FMNL3, ERG, NACAD, ASPSCR1, TGFB3, MXRA5Y, ACP5, IGSF8,
LRRC15, EXOC3, ZCCHC24, ACTR1B, ARHGEF40, CTD-2574D22.6, PLBD2, ALS2CL, ZSCAN25, GAPDHP62, EMILIN1, ARHGEF17, SHANK3, APBA3, LRPAP1, TP53I11, MAPKBP1, AC127070.1, SETD1B, NOTCH1, FBLN2, ISLR, SPSB3, SLC16A13, RP11-974F13.5,
MYO15B, STAB1, EXTL1, PCDH1, KCND3, THBS3, PIGL, USP20, MAPK8IP3, ITGA11, HRNR, IGFBP5, CPPED1, FAM53B, RP11-1212A22.1, DOC2B, NKD1, NARF, STAG3L3, TECPR2, OR6C71P, DIP2C-AS1, GNPTG, LTBP3, ANKRD19P,
UBE2O, DLL1, AC023908.1, SSC5D, GFRA2, BRD1, TNK2, TRO, PLXNB2, TRAPPC9, ZMIZ1, RP11-307N16.6, WDR13, WAS, TMEM132A, METTL13, RBM38, TLE5, CPXM1, PACS2, COL8A2, ZC3H4, CANT1, STPG3, NAV1,
PDLIM3, APCDD1, FLRT1, CASKIN2, RP3-522J7.5, CSPG4P13, FAM180B, ABHD8, ITGA7, CYP2C58P, TTYH3, CYBC1, ZBTB12, TLE3, DMPK, PGAM4P2, NISCH, GPER1, DSCAM, MAMDC4, CTD-2192J16.24, CARD11, RP4-631H13.5, MLYCD, ZNRF3,
PDLIM2, ZNF335, ANKS1A, RP11-603B24.2, GCNT1P3, CD93, ZNF589, SSPOP, NEURL4, MMP2, GRM4, ELL, SCAP, ULK1, FN3K, KDM2B, SULT1A2, B4GALNT4, HSFX1, PKD1, ROR2, NID1, LSM14B, FXYD7, PKD1P6
